Organism: Homo sapiens
Source: MSigDB 2026.2.Hs, GO molecular function

Members (5):
LDHAL6A, LDHA, LDHB, LDHC, LDHAL6B

Gene list: GOMF_L_2_HYDROXYCARBOXYLATE_DEHYDROGENASE_NADPLUS_ACTIVITY
L-2-hydroxycarboxylate dehydrogenase (NAD+) activity
Exact source: GO:0102443
